positive regulation of retinoic acid receptor signaling pathway
Canis lupus familiaris, Gene Ontology annotations

Any process that activates or increases the frequency, rate or extent of retinoic acid receptor signaling pathway activity.

Identifier: GO:0048386
Synonyms: positive regulation of RAR signaling pathway; positive regulation of retinoic acid receptor signalling pathway; up regulation of retinoic acid receptor signaling pathway; up-regulation of retinoic acid receptor signaling pathway; upregulation of retinoic acid receptor signaling pathway
Parent terms: is a regulation of retinoic acid receptor signaling pathway; is a positive regulation of intracellular signal transduction
Regulates: positively regulates retinoic acid receptor signaling pathway
Aspect: biological process
Evidence codes: IEA electronic annotation

Genes annotated directly (3):
- TRIM16 (tripartite motif containing 16): involved in, IEA
- NR2C1 (nuclear receptor subfamily 2 group C member 1): involved in, IEA
- KLF2 (KLF transcription factor 2): involved in, IEA
